# RNF220

Organism: Homo sapiens
Source: miEAA, miRTarBase mature

microRNAs (6):
hsa-miR-30a-5p, hsa-miR-30b-5p, hsa-miR-30c-5p, hsa-miR-30d-5p, hsa-miR-30e-5p, hsa-miR-93-5p
